# Highly expressed in Conjunctival epithelial cell

Organism: Rattus norvegicus
Source: miEAA, Cellular miRNAome Highly expressed mature

microRNAs (13):
rno-miR-142-5p, rno-miR-27a-3p, rno-miR-141-3p, rno-miR-92a-3p, rno-miR-148a-3p, rno-let-7c-5p, rno-miR-21-5p, rno-miR-181a-5p, rno-miR-191a-5p, rno-let-7f-5p, rno-miR-16-5p, rno-miR-184, rno-miR-22-3p
